# humoral immune response

Organism: Homo sapiens
Source: miEAA, miRPathDB GO Biological process mature

microRNAs (2):
hsa-miR-451a, hsa-miR-335-5p
